Organism: Schizosaccharomyces pombe
Source: PomBase single-locus phenotype annotations

Genes whose perturbation gives this phenotype (29):
- alg6 (glucosyltransferase Alg6): alg6delta (deletion, microscopy) PMID:23697806
- apl4 (AP-1 complex subunit gamma): apl4delta (deletion, experimental phenotypic) PMID:25373780
- ase1 (antiparallel microtubule cross-linking factor Ase1): ase1+ (wild_type, Overexpression, microscopy) PMID:15647375; ase1delta (deletion, microscopy) PMID:38442865; ase1delta (deletion, microscopy) PMID:15689489
- bst1 (GPI inositol deacylase): bst1delta (deletion, microscopy) PMID:23697806
- cdt2 (WD repeat protein Cdt2): cdt2delta (deletion, experimental phenotypic) PMID:25373780
- cph2 (Clr6 histone deacetylase-associated PHD protein-2 Cph2): cph2delta (deletion, experimental phenotypic) PMID:25373780
- erd1 (EXS domain-containing protein): erd1delta (deletion, experimental phenotypic) PMID:25373780
- for3 (formin For3): for3delta (deletion, cell growth assay) PMID:11696322
- fzo1 (dynamin-like GTPase fzo1): fzo1delta (deletion, microscopy) PMID:33125111
- med18 (mediator complex subunit Med18): med18delta (deletion, experimental phenotypic) PMID:25373780
- med20 (mediator complex subunit Med20): med20delta (deletion, experimental phenotypic) PMID:25373780
- meu29 (protein meu29): meu29delta (deletion, microscopy) PMID:23697806
- mor2 (morphogenesis protein Mor2): mor2-786 (nucleotide_mutation, Not assayed or wild type, microscopy) PMID:38442865
- nak1 (PAK-like kinase Nak1): nak1-125 (amino_acid_mutation, Not assayed or wild type, microscopy) PMID:38442865
- orb6 (serine/threonine protein kinase Orb6): orb6-25 (unknown, Not assayed or wild type, microscopy) PMID:38442865
- pep3 (ubiquitin-protein ligase E3): pep3delta (deletion, experimental phenotypic) PMID:25373780
- pmo25 (mo25 family protein Pmo25): pmo25-35 (amino_acid_mutation, Not assayed or wild type, microscopy) PMID:38442865
- png1 (chromatin modification-related protein): png1delta (deletion, experimental phenotypic) PMID:25373780
- rxt2 (Clr6 and Rpd3L histone deacetylase complex subunit Rxt2): rxt2delta (deletion, experimental phenotypic) PMID:25373780
- sal3 (karyopherin/importin beta family nuclear import signal receptor Sal3): sal3delta (deletion, experimental phenotypic) PMID:25373780
- sbh1 (translocon beta subunit Sbh1): sbh1delta (deletion, experimental phenotypic) PMID:25373780
- sin1 (MAP kinase-interacting protein Sin1): sin1delta (deletion, experimental phenotypic) PMID:25373780
- SPOM_SPBC17A3.05C (J domain-containing protein): SPBC17A3.05cdelta (deletion, experimental phenotypic) PMID:25373780
- swd1 (Set1C complex subunit Swd1): swd1delta (deletion, experimental phenotypic) PMID:25373780
- ubr1 (N-end-recognizing protein, UBR ubiquitin-protein ligase E3 Ubr1): ubr1delta (deletion, microscopy) PMID:23697806
- utp502 (ribonucleoprotein complex protein Utp502): utp502delta (deletion, experimental phenotypic) PMID:25373780
- vps16 (HOPS complex subunit Vps16): vps16delta (deletion, experimental phenotypic) PMID:25373780
- wat1 (TOR complex subunit Wat1): wat1delta (deletion, experimental phenotypic) PMID:25373780
- ypa1 (type 2A protein phosphatase regulator): ypa1delta (deletion, experimental phenotypic) PMID:25373780

Phenotype: microtubule bundles present in increased numbers
A physical cellular phenotype in which cells contain more microtubule bundles than normal.
Identifier: FYPO:0002401
Synonyms: extra microtubule bundles; increased level of MT bundles; increased number of microtubule bundles; microtubule bundles present in greater numbers
Parent terms: is a abnormal microtubule cytoskeleton during vegetative growth; is a abnormal microtubule bundle
Child terms with annotated genes: microtubule bundles present in increased numbers during mitotic M phase (1)
